Organism: Homo sapiens
Source: ChEA3 tissue library, pancreas
Content: genes co-expressed with the factor in samples of this tissue

Co-expressed genes (300):
ILF2, AASDHPPT, PSMD10, VTA1, C4orf46, PSMA4, KPNA2, SLC25A5, PACC1, SRP9, AL022067.1, NCBP2, NOL11, GGH, PRDX1, GLO1, EIF4A3, LYPLA1, MOSPD1, MAD2L1, PPIL1, HNRNPLL, CCT2, NUDT11, CDC23,
LRRC40, HDAC8, UBA3, VPS26A, ERCC8, DCAF13, ZWILCH, SUV39H2, PSMD14, ATG5, PPP2CA, NEDD1, ZNF443, DCUN1D5, ALG6, STMN1, SNRNP40, SIRAL1, GTF2E1, FBXO5, CDK7, ORC3, TFAM, PSMA1, VBP1,
HDAC2, RAN, TRMT61B, SRSF3, EIF3I, COPS3, TIMCC, RARS2, ATP5F1B, PSMD11, GPN1, XRCC4, ADH5, HMGN1, CSTF2, OIP5, TIMM17A, GLRX3, NPM1, DRG1, CCT4, MB21D2, MAP3K7, RTN4IP1, NIF3L1,
ZNF30, RP1-27O5.3, CPSF3, NXT2, CHCHD3, DCPH1, HAT1, ECHDC1, TIMM23, RAD54B, AIRIM, ACTL6A, G2E3, POC5, SLC35G1, ASF1A, NUDCD1, MIS18A, UBE2G1, EIF2S1, ZNF887P, HSPA14, CDC123, TXNDC9, NUP37,
GGCT, UBE2N, RBM45, VDAC1, OAT, PPAT, B3GLCT, RPF2, TRMT10C, TAF1B, TIMM8A, BZW2, MIX23, YWHAQ, CCT8, ZC3HC1, RFC4, NKRF, GMNN, IFT52, PARPBP, PNO1, FH, HMGB3, COMMD2,
GLMN, ARMC1, PSMA2, EOLA2, MORF4L2, PRDX3, GLA, DNAJC8, ABRAXAS2, SNX7, MDH1, CIAPIN1, CAPZA1, RMI1, BCCIP, PRMT3, BUB3, PSMD4, RCN2, AIFM1, PPIH, CCNB2, NUDT15, DCTPP1, ERI2,
DNAJC9, RARS1, UQCRC2, RBBP4, TAF9, MRPL3, SAMM50, PRIM1, ZNF177, POLE3, MED20, CENPH, TRMT11, SRSF7, WDR53, FASTKD3, CNOT9, LIN9, TXNDC12, POLR2D, ABCB7, HAUS1, USP39, TIMM21, KNSTRN,
NFYB, TMEM237, UCHL5, OLA1, MRM2, RAE1, WDCP, SLBP, ZFP69B, UBE2A, YTHDF2, KATNA1, WDR77, TCP1, NSMCE4A, ACAT2, C1QBP, NAE1, MRPL15, PTGES3, PHB1, ZUP1, NUP54, PGAM1, RFC3,
UBE2T, DBR1, CACYBP, ZNF232, ACTR6, TDP1, RPA1, ARL6IP1, TSN, UMPS, MRPL35, MTERF3, TMEM81, MRPL37, CENPN, UTP15, EIF3M, ATP1B3, CEP20, LDHA, SSB, TTC4, RFC5, CKS1B, TRIAP1,
TBCE, RPP40, SDHB, RP11-144C15.2, LRR1, NSDHL, MAD2L1BP, DAP3, VRK1, SMS, NUP88, AMMECR1, NUSAP1, PAK1IP1, TGDS, THOC3, ECI2, CYCS, MTCH2, JPT1, DSCC1, DDX20, CCT6A, SPDL1, TFG,
PRDX6, MOB4, CDC7, C5orf34, ZNF613, UPK1A, COQ2, TFB2M, KLHL7, DNAAF2, PTTG1, CTSV, RUVBL1, BOD1, EIF3E, COPS8, CASP3, TPGS2, RRAS2, MSH2, PWP1, PSMG1, ZNF354A, CHCHD4, DPM1,
GTF2H2C_2, NLN, ANP32E, STOML2, C3orf38, FSBP, C18orf54, SFXN1, PDCD2L, UBA2, NIFK, NAA50, RBMX, ARL6IP6, CENPQ, BRIX1, STK26, DBF4, MRPS35, CCT5, CCNB1, PCMT1, BIRC5, FARSB, AUNIP

Transcription factor: ZNF670 (zinc finger protein 670)
